# akinesia

Organism: Mus musculus (genes given as human orthologs)
Source: Harmonizome dataset MPO Gene-Phenotype Associations
Set type: phenotype
Association: gene-phenotype associations from phenotyping studies of knockout mice
Measurement: association by various assays depending on phenotype

Inability to initiate changes in activity or movement and to perform ordinary volitional movements rapidly and easily. (Human Phenotype Ontology, HP_0002304)

Genes (17):
ADGRG6, SNAP25, SLC12A5, MECP2, INS, HTRA2, DRD2, SCN1A, LGI1, SLC12A6, DDC, INPP4A, VAMP1, GBA1, NR4A2, MAP6, DOK7

Link: http://www.informatics.jax.org/searches/Phat.cgi?id=MP:0002690
